Organism: Homo sapiens
Source: ChEA3 tissue library, upper GI
Content: genes co-expressed with the factor in samples of this tissue

Co-expressed genes (300):
TMCC2, ARG1, GYPA, TRMT112P6, CR1L, HBM, MPP1, OSBP2, ARL4A, TRIM58, RHAG, SLC4A1, EPB42, CTD-2235C13.1, GMPR, AHSP, R3HDM4, GLRX5, SERPINI1, ANK1, FECH, NCOA4, ALAS2, TENT5C, TRIM60P14,
RPSAP74, HEMGN, FAM86LP, KRR1P1, RP11-654E17.2, NEK9, APOOP5, SLC25A37, MTATP6P27, BRINP2, HMBS, KNTC1, BCL2L1, BLVRB, RP11-453D16.2, MAP2K3, HBQ1, NF1P9, KRTAP5-7, NRBF2P3, PPIAP31, KRT90P, RNASEL, RP11-1084J3.1, SPMIP3,
LYL1, SPDYE22P, EEF1DP4, PRDM13, OAZ1, PAICSP4, C2orf15, RP11-481K9.4, P4HA3, C11orf21, RPL23AP97, SELENOV, ACSM4, YPEL4, SLC25A39, HADHAP1, FTH1P1, BSG, PLEK2, AC002543.2, AC069154.4, GNGT2, GAPDHP76, PIM1, ALOX12P2,
TMPRSS9, CBX1P2, KLF1, RP11-32P22.1, RPL29P14, HBBP1, CICP11, SELENBP1, DMRT2, CHEK1, NTAN1P3, EIF5, DCK, BPIFC, PHOSPHO1, ASF1B, NDEL1, RP11-452K12.6, NDUFA3P3, CCNDBP1, WTAPP1, PSMF1, LPIN2, ZNF887P, RP11-428L21.2,
RBM38, BPGM, TSPAN32, RUNDC3A, MIMS2, AMY1A, RHEBP2, DYRK3, GUCA1A, RAP1GAP, HPS1, KCNA1, ITPRID1, AP002381.2, KREMEN2, RP3-454G6.2, RP11-266L9.1, TANK, DHFR, IL1RAPL2, MED31, SLC2A1, CTB-1048E9.7, FLCN, FGFR1OP2,
CPEB4, GCM1, TRPV2, RPS24P16, ZFP69B, MPPED1, RPS26P11, RP11-74M13.4, ANKRD55, PPME1, WDR26, ANKRD9, RSAD2, ZNF746, RPL10AP5, GAPDHP1, GYPB, GYPC, TRIM60P18, SECISBP2, ZNF451, FBXW4P1, ATG4A, FAM217A, RAB2B,
LHPP, RIPOR3, CYP4X1, ST6GALNAC4, FHL5, GUK1, GPR146, NKD2, PLIN5, PNP, HSPB2-C11orf52, DCUN1D5, DAOA, NUDT5, USP9YP4, TESC, ANKRD26P1, PMS2P2, KCNJ10, MAP1LC3B, RPL10L, ZNF860, HBB, RPL31P1, RPS26P54,
TEC, RIOK3, MYO18A, ABC13-47656900H15.1, GSDME, RP11-195F19.5, R3HDM1, COG2, CA1, KEL, C9orf78, KCNT1, HK1, NARF, ATG14, TPT1P8, CD46P1, UBAC1, ADIPOR1, RPL35P9, CFHR3, RPL35AP26, RPL17P25, TMEM229B, ABCB10,
MTCYBP14, GATA1, AMY1B, CPOX, UBB, TMEM14B, RP11-341D18.2, CDC6, INCENP, FRG2B, MED16, CYP26A1, ATP13A5, RPSAP45, DCUN1D1, DCAF12, DMTN, APOF, SEC14L3, CHST2, HACL1, RFXAP, RIPPLY3, GFUS, POLR3A,
IQCF3, DNAJC9, XPO7, TCL1A, APOBEC2, FBXO9, C3orf62, NFE2, UCP2, MPND, SCN2B, SLC18A1, NEIL2, HBD, MYO15A, MSMO1, CDKN2D, PLA2G2C, SPAG11B, HTRA2, MRPS35, ZNF85, NME9, MPIG6B, GID8,
ARL13B, MARCHF3, MYL4, GTF2B, KCNK5, NCAPD2, GGNBP1, DDN, KDM7A, METTL15P1, RP11-170M17.2, DDI2, RP11-54O7.10, CCDC28A-AS1, HMGN1P8, PCGF5, RAP2C, TMEM200B, MAP7D1, RPL21P122, WDR76, CTSV, RP1-22N22.1, RBX1, NT5DC4,
SLC25A18, AKR1B15, CASP16P, CTD-2319I12.10, SLC22A4, SMPD4P1, RPL7P24, SPTA1, CNPPD1, DDX12P, KCNIP3, TICAM1, GJA9, DPM2, MFSD2B, RP11-166B2.1, STK40, MED17, ERMAP, CD177, MOSPD1, PDCD10, SLC7A6, ANO8, WASF4P

Transcription factor: E2F2 (E2F transcription factor 2)
